# hsa-miR-381-3p

Organism: Homo sapiens
Source: DIANA-TarBase v9

Targets supported by HITS-CLIP (455):
LMO4, ZNF292, SELENOP, CRELD2, USP42, MAGI1, ACSL3, UBE2C, ZBTB5, SLC25A5, RICTOR, SLC38A3, WASL, RAC1, ENSG00000288894, MPRIP, USP7, PAN3, KHDC4, NOVA1, BPGM, ENSG00000285827, LRRC4, PITPNB, RANBP2,
ASB8, AGO3, NCKAP1, TENT2, TMEM164, STAG1, TRA2B, DLG1, CDK14, UBA1, B4GALT5, PKIA, TOGARAM1, CTTNBP2, VCPIP1, ALDH9A1, RPS6KB1, ELAPOR2, PLAA, ABCA5, SAR1A, TUBGCP5, ZC3H7B, EPB41L1, BIVM,
POLR2H, PIEZO1, TBCK, GAD1, RLIM, UBN1, TRIP12, RNF144A, ARMC8, CSNK1G3, PCDH7, INSIG1, KPNA3, DYNC1LI2, SHMT2, BRAF, USP40, FSTL1, GNPTAB, SKIL, CUL1, KCTD3, SIPA1L2, DCAF7, TRAF3IP2,
XPO7, SPOCK1, HIPK3, KLHL32, GRIA2, SCOC, AGBL4, SMARCA1, NFIC, PRR12, NTRK2, TMEM245, TM9SF3, PDS5B, SCAMP1, OXR1, ZFHX3, PSIP1, LRRC28, EGR1, NUP188, PNRC1, IDH1, SENP8, TNRC6B,
NUFIP2, DCX, DST, FNIP1, DYNLL1, RNF152, DDIT3, RHOT1, EXOC6, SPATS2L, ICE2, KGD4, HBP1, HOMEZ, TTN, HIVEP2, SMG5, MACO1, BACH1, RIMS1, RBFOX2, SPTLC2, TNPO1, USP14, RNF111,
SRCAP, KMT2A, SGK1, SYT11, HMBOX1, TRAPPC11, WASHC4, OPA1, EHBP1, DDX3Y, PTPRR, HMG20A, GTF2A1, FGL2, INTS6L, CDC73, DVL2, KBTBD3, ETF1, PCM1, GPR158, ARHGEF12, HMGCS1, SORL1, MAN2A1,
CCNJ, RBBP4, CHD9, GABARAPL1, MEGF9, CIRSR, UBE2Q1, CTNND1, KLF3, TOMM34, PPP1R14C, AFF4, GFM1, QSER1, SRGAP2, ZBTB16, RAP1GAP, PWP1, COL12A1, MEF2A, DMXL1, SLC25A3, SLITRK1, CASP3, PHACTR3,
NR3C1, MAP1B, TANC2, NBR1, APP, UBE4A, CEP350, SF3B1, BHLHE22, DNAJB2, TBKBP1, NALCN, MASTL, CTDSPL2, SENP6, MOB4, PABPC3, NSD1, ADAMTS3, HIBCH, KMT2C, ZNF521, PAPOLA, TNPO2, TP53BP1,
LRRC7, GNB4, CARTPT, KAT6A, SON, REPS2, TSC22D2, FBXO9, CREBRF, TAOK1, UBR2, NDFIP1, IMMT, RAB2A, HECTD2, CCT6A, RBM24, TAF4B, KLF10, SCAF8, RAB3GAP2, LRP6, KDM6B, DYM, PARP14,
CNTN1, NIPA2, ABCG2, MID1, DOP1B, BDNF, TMED2, WDFY3, GULP1, NAA15, KHK, INTS2, KIF21A, SGIP1, XIAP, CREB1, EPB41L3, MYO5A, TMEM178B, PTPN4, BTG1, KLF9, FGFR2, CLPTM1, EN1,
SORBS2, BMAL1, UBE2E2, THOC2, PKN2, IGSF3, ZC3HC1, ELAVL2, PTPN11, OSER1, AFF1, OGT, GPCPD1, AP5M1, RPS16, RMND5A, CCNYL1, GEM, OSBP, GMCL1, TMEFF1, RBM26, CLSTN3, PI4KA, BTBD1,
RPS27A, NTRK3, SAMD12, LAMC1, RBM15, FUBP1, ARGLU1, GRIN2A, MARCHF6, GGNBP2, ZNF512B, CCNA2, SGTB, TUB, ART3, LOC128125822, FOXP2, GNA11, FBXO7, BRD7, PTP4A1, CTNNA2, NFAT5, MSH3, TBC1D15,
BTG3, TBCD, ARFGEF3, EPHB1, ST8SIA3, NDUFAB1, ARID4B, ANKHD1, MACF1, RRAGD, SEMA6D, SLC4A7, FSTL5, NAP1L3, ARHGAP26, YES1, CCDC47, CDK6, CNR1, EPS8, GSPT2, TEX10, FGD4, NTN4, TECPR2,
ZBTB10, MAGED1, GABBR2, C6orf62, DYNC1H1, ENPP4, AZI2, ZNF770, TIAL1, GATAD2B, EIF1, TMX2-CTNND1, DHX16, PLXDC2, GLS, RAB8B, ENSG00000291314, EPHA4, DDX18, QKI, AKAP9, PRKG1, ATE1, DDHD2, CCNDBP1,
MCF2, EPHA5, VPS50, FJX1, MIA3, PPP4R3B, QRICH1, NRXN1, NKIRAS1, PHLDA1, PPM1H, MYLIP, KLF12, CARMIL3, MBNL2, THSD7B, FNBP1, SCN1B, TMEM168, PABPC1, AFG2B, BRD2, ASAH1, MAGT1, DCUN1D5,
HSPA4, INO80D, ZNF182, TXNDC16, PSAT1, C1QBP, ABHD2, NHLRC2, SLC24A3, WNT5A, MOB3B, UNC79, MAPK1, RRAS2, IQGAP1, ENSG00000256500, AP2B1, NLGN1, MARK1, HDAC10, EFCAB7, TMEM14C, ADCYAP1, AP3M2, UHRF2,
PLEKHA6, ERC1, ZCCHC17, PTCH1, HNRNPD, USP31, ZMYM2, CHTOP, SF3B3, ZZZ3, FBXO38, PRPF39, UBAC2, FCHSD2, UPF2, ZBTB34, FZD6, ZNF451, VCPKMT, HNRNPA1, MSANTD3-TMEFF1, IP6K2, CNEP1R1, UBR1, DZIP3,
ENSG00000282034, SMURF2, SSR3, MYL12B, MTMR10, DEK, GAD2, GTF2I, CTCF, SLC71A2, EVI5, FAM149B1, ZIC5, CPEB2, HNRNPA3, AQR, CREBBP, GIT2, POLR1F, GAS1, CCND2, VLDLR, QTMAN, TRO, CPLX2,
NUS1, SEC24A, SORBS1, PTGFRN, UBR3

Targets supported by Luciferase Reporter Assay, Western Blot, qPCR (1):
- ID1 (inhibitor of DNA binding 1)

Targets supported by PAR-CLIP (2):
- DRAXIN (dorsal inhibitory axon guidance protein)
- LRP1B (LDL receptor related protein 1B)
